# regulation of cell communication (GO:0010646)

Organism: Caenorhabditis elegans
Source: WormEnrichr library GO Biological Process GeneRIF
Set type: genes linked to the term through PubMed papers that mention both

Genes (26):
egl-19, tir-1, ccm-3, ilys-3, mir-71, dyn-1, sacy-1, osm-9, mab-7, end-1, osm-12, mom-2, srbc-66, rab-5, unc-2, eff-1, che-1, dlc-1, daf-7, gck-1, daf-28, glp-1, slo-2, plp-1, slo-1,
srbc-64
